Transcription factor: NKX2-3 (NK2 homeobox 3)
Species: Homo sapiens
Database: DoRothEA, low-confidence levels D and E
Confidence scale: A (highest, curated) to E (lowest, predicted from motifs or co-expression)

Confidence E, positive mode of regulation (551):
TPM3, CGREF1, IGSF1, JAZF1, ELAPOR2, SLC6A19, ACTRT2, CLN3, FGF17, SUN1, MDH2, NCOA7, NDUFB9, ADD3, GRAMD1C, SEMG2, ARHGAP27, ZBTB8B, MEP1A, EHBP1, SPPL2C, ITSN1, SLC25A35, RPUSD4, SLC44A5,
EGR1, SERPINA6, CCL24, DDX28, NAP1L4, FRMPD1, DMRTB1, GARIN5A, ZPBP2, POGLUT3, DNTT, RSF1, SMR3B, CLSTN3, MROH2A, KCTD1, RPS7, SLCO1B1, FSHB, MPRIP, RIPOR2, TEP1, PIGR, RET, PARPBP,
ACSL6, SLC2A3, FBXL7, UPP1, PPHLN1, TNR, BARX1, AMPH, TBC1D21, SEMA4B, SDC2, PAPOLG, C4orf17, CYP2C18, KRTAP4-6, VEGFA, PIR, SCUBE3, ZC3H18, KCNC2, C12orf60, MUC17, CCR4, APRG1, DNAJC5G,
F5, CAMK1, LYPD6, MYOD1, STATH, CFAP47, SERPINB11, ADORA1, DMRTC2, PGLYRP2, DDX56, GTPBP6, ATOH1, RAB25, DCAF8, PLA2G4B, OTOP3, STAT4, KREMEN2, FSCB, TPRKB, HERC2, RAB3IP, RNF113B, ADAD1,
CYTH4, CYLC2, HNRNPA1, SLC40A1, AGPAT4, ZBTB8A, OR14C36, KCNK4, BAIAP3, PLXNC1, PHYHIP, SPG11, CLDN19, MADCAM1, FANCB, SPMIP9, GOLGA4, SEMG1, SMAD9, HMGA2, ZC3H7A, CLDN6, ETFRF1, CAMKK2, CYTH3,
SNX21, TAS2R5, TNNC2, WT1, ADAM30, ZNF559-ZNF177, TBX2, CIZ1, OR4P4, NXPE1, MITF, CACNA1H, CFHR5, CHRM3, TBC1D23, MORN4, SLCO1A2, BPIFA3, WWP2, MAPRE3, TRPM3, ARHGEF33, PTK2B, DACH1, IL36A,
KIF2B, OR2T27, DNAJC21, HAND1, ISL1, XAGE5, MBL2, RNF14, DCN, KNG1, CAPN5, PTH, NEIL1, RANGRF, JMJD1C, TPTE, CASQ1, LIX1L, CCL11, ZNF511, B3GNT3, PPP1R3F, ANKRD26, GARIN5B, DAXX,
MOB1A, GARIN6, CLIP1, TFEC, CAVIN2, GSTA3, NRG1, HAUS8, ATP2A1, ULK4, DNAI7, LIMCH1, PDHA2, AKAP7, ZFR, PRKAR1A, ADAM2, FOXO3, DNPEP, ZNF852, CST6, RDH8, RANGAP1, UTP14A, DEFA6,
ANKRD20A3P, TM4SF5, CLPB, APCS, TBC1D13, ISX, ZNRF4, LRRC75A, FUS, DLG1, TANC1, FOCAD, PRRC2B, TRAF5, AQP2, CEP295, TMEM270, NMNAT2, ZDHHC13, OTX2, RMND1, SPATA3, MTUS1, CYB5R1, PRRT3,
ANK2, SIX6, FAM184A, TRIM51, ANXA6, LCE3D, CHMP7, TMEM68, UBE2E1, FOXK1, MAB21L2, SLC12A4, SPATA16, FIS1, OTOS, SHOC1, KRTAP4-8, SLC1A7, PFKFB2, RGS8, KIF13A, SERPINB4, ATG4B, STPG1, GCFC2,
RANBP9, ZNF219, SCRN3, CD244, CYP2R1, MATCAP2, HAO1, SBF2, SERPINB12, ITSN2, LIG4, GARIN3, TIAM2, IL23R, CHD5, GSDMB, PDCL2, SUPT5H, CACNA1B, ARPP21, PRR14, ARL14, MORN3, ALPI, LRP8,
GUCA2B, SPRR4, LACRT, TLX1, NPR1, SGIP1, ZNF567, HP1BP3, ATXN10, F7, UGT1A7, SERGEF, KRTAP5-6, HMGB1, GH2, UVRAG, GALNT12, UMOD, LRRC37B, EPHA6, SPZ1, PLEKHG5, CASR, REG3G, SBNO1,
HOPX, AMT, FOXN3, DHX32, NISCH, NRN1L, AKR1B15, CLPTM1, CCER1, LUZP6, RPL10L, DLL1, LYSMD3, SPACA7, WDR72, CXorf65, CPN1, ACKR4, RESF1, CYP11B2, DEFB123, CUEDC1, GCA, SLC17A4, AQP1,
IL37, USP46, SLC25A23, BIN3, RXFP1, ART5, CBX6, ARHGEF6, WDR1, CYLC1, TAS2R41, TRPC7, AAK1, FLVCR2, CEACAM7, TBC1D3F, DNAJA3, DYNLT2B, SERPINA7, HBS1L, UNCX, SLC2A2, PAPSS2, SERPINB3, NCALD,
PHACTR3, ANKRD20A4P, CST9L, SEC16A, TSLIG3A, PLCB1, CAMKK1, STARD8, TNS2, C1orf159, SCGB3A2, PRP4K, ALG1L1P, MT4, HNF4G, ASAP2, TAOK3, DDX19B, SYT9, TMEM100, SEMA6A, FDCSP, DNAL1, ABCG1, LY6G5B,
LINC03041, LCE2C, IREB2, KRTAP8-1, ADGRG2, SLC22A6, ATP11B, ADD1, PSMG4, RAB9A, KRTAP4-9, SDCBP2, MAML2, TMEM39B, REG3A, PPFIA1, KLC2, CES4A, MAP2K2, GAK, CACUL1, CD320, SOX5, SGCB, SLC36A3,
DZIP1, HSFX2, HACD1, TC2N, KMT2C, MUC7, FAM135B, PCDH17, IL20RB, COMMD5, APOA5, LCE2A, TOMM7, ASAP3, METTL4, LPO, TRAPPC3L, TAX1BP3, ODAM, CXCL6, BCLAF3, HLA-DRB5, MOGAT2, INPP5B, PLB1,
KANK1, MET, RAET1L, CDYL, DEFB119, LIPJ, EBAG9, KPNA7, CD164L2, SPRR2B, SLC37A4, AAMDC, MBTD1, KRTAP9-3, ACOT6, DLG5, POU6F2, ELOB, SPACA1, CCDC185, PCDH9, GARIN4, KDM5D, S100A14, GNB5,
DEFA5, CEP135, PFAS, CLDN9, CCDC70, PRR5L, OGDHL, CCDC59, SLC30A2, MGA, CEACAM6, PCDHB10, HLA-DRB1, IGLL5, SLC13A1, SPATA31D1, BTBD2, BSG, PPP1R2C, CCDC7, ADGRG7, BCAS3, GATA5, RGPD1, BPIFA1,
NOM1, CACNG5, NLN, DRC8, ARHGAP25, SLC5A8, GNGT1, C1orf74, TRPV6, ANKRD30A, IL27RA, TANC2, CSNK2B, ZC2HC1B, RAB30, FAM193B, GSDMA, PRKG2, DHX58, TTC28, UTP18, SLCO6A1, MVP, NOS3, ARHGAP45,
PKD1, TLCD4-RWDD3, MMP8, TBC1D3L, SLC6A8, DENND2A, HOXD13, PDZD8, CABS1, FAM193A, CLPSL1, CETN1, GALE, PLEC, NUP42, KLF7, DDX19A, TEX55, UBE2O, ZNF559, HNF1B, ZNF793, FAM151A, PRODH2, IPO4,
TMCC2, CRHR2, ASB14, TRIM35, CSN3, ADA2, P4HA2, MTPAP, DYRK4, ZNF385A, SLC13A3, CFAP141, FOXA2, PNPLA7, DUSP9, IFI44, GPANK1, LILRB4, FIRRM, SGK3, DTL, DDX4, ANXA10, SP140L, LCA5L,
GPALPP1
